Focal or multifocal malformations in neuronal migration
Homo sapiens, Enrichr library Rare Diseases GeneRIF Gene Lists

Set type: genes associated with a disease
Resource: https://www.ncbi.nlm.nih.gov/gene/about-generif

Genes (199):
MAPK3, ZIC5, PLAUR, GJB1, C3, TGFBR2, P2RX7, NEBL, ACTA2, ITGA5, TSC1, ITGAE, PTK2, MIR3173, SNAI1, MIR1-1, ILK, MAPRE1, SPP1, MAPK1, GPR65, BRAF, PSMB4, PPARG, ARID1B,
TIA1, ADORA1, NOTCH1, DCC, ITGB1, YAP1, VPS8, LIMS1, GRIN2A, LMNA, SERPINE1, MSRA, PLCE1, TRIO, CLU, APC, STRIP1, NEK3, COL8A1, VCL, RASA1, SHC4, TRPC1, FGFR3, AGT,
ZYX, MIR193B, PDCD10, LAMP3, MIR647, MYD88, SNAP29, ADK, CTNNB1, VEGFA, BMI1, FERMT1, GDF15, MAPRE3, TGFBRAP1, MIR5190, DDR1, LEF1, TRIB1, ADAR, CDKN1A, PTK2B, ETV6, CDK5, MT-TL1,
EPHX2, A2M, FANCD2, ASS1, FAP, UPK2, PMS2, MARK3, SMPDL3B, CDKN2A, KRT19, DTX3L, HHIP, PDGFRA, HGF, RXRA, MMP2, MIR25, KANSL1, RIT1, SRC, DMD, GPBAR1, LINC00968, S100A14,
DUSP3, SATB2, SPN, KRAS, TLN1, CDX2, IGF2, KRT6A, CDCP1, MIR136, SDC4, LAMB1, MIR217, OCIAD2, NEU3, IGF1R, AGTR2, CGNL1, CDK8, IGFBP1, GJA1, TFE3, CTHRC1, MUC4, MIR4728,
AKT3, WNT3A, S100A6, IL6, CXCL8, TRIM9, CXCL16, CD274, CABP4, AXL, ARHGEF2, MIR365A, SIRT3, KRIT1, SELL, BACE1, COL4A5, PGM5-AS1, MAPK13, NLGN3, SGMS1, AKT1, PIEZO2, CKAP2, DLC1,
ERBB2, MIR26A1, KRT5, TGFB1, SCN1A, CRKL, CEP20, MIR379, HSPB7, FLNA, APOL1, TERT, EGFR, PORCN, MMP7, COL4A4, SCN2A, CD80, CPQ, CNGB3, KCNA2, DCUN1D1, CDH5, SEC61G, MIR34A,
ITGB2, SELE, RARRES2, IL32, THSD1, RAC1, KRT6B, TNFSF11, NEK2, CAPNS1, CDC42, CCM2, UBD, MIR770, SRPX2, CLDN5, CRIPTO, PXN, RHOA, FERMT2, CD40LG, WDR45, HOTAIR, CRIM1
